Disease: synucleinopathy
Species: Drosophila melanogaster
Database: Alliance of Genome Resources disease annotations
Description: A neurodegenerative disease that is characterized by the abnormal accumulation of aggregates of alpha-synuclein protein in neurons, nerve fibres or glial cells.
Identifier: DOID:0050890
Synonyms: alpha synucleinopathies; alpha-synucleinopathy; alpha synuclein pathologies; alpha synuclein pathology; a-synucleinopathies; a-synucleinopathy
Parent terms: is a neurodegenerative disease; is a Proteostasis Deficiencies
Child terms with annotated genes: Parkinson's disease (225); multiple system atrophy (14)
Evidence codes: IEA electronic annotation

Associated genes (5):
- DCTN2-p50 (Dynactin 2, p50 subunit): marker via orthology, IEA based on Dctn2 (Rno)
- unc-104 (uncoordinated-104): marker via orthology, IEA based on Kif1a (Rno), Kif1b (Rno)
- didum (dilute class unconventional myosin): implicated via orthology, IEA based on Myo5a (Rno)
- Dred (Dctn1-related): marker via orthology, IEA based on Dctn1 (Rno)
- DCTN1-p150 (Dynactin 1, p150 subunit): marker via orthology, IEA based on Dctn1 (Rno)

Further genes annotated to more specific terms (232):
Pgi, Atg7, Atx-1, Synj, Septin4, HtrA2, Ih, CG43373, 5-HT1A, AP-1gamma, Psn, Egfr, Miro, Pgk, Hsp60C, Ho, Hrs, Hsc70-1, cocoon, Gli, mt:ND4, nAChRalpha4, CG31954, Septin2, Ddc,
CG32264, tau, Mul1, NAT1, Nup62, Drice, GstT3, Vmat, Marf, Cox10, List, Vha100-1, Abl, Atg9, GstT4, Manf, mt:ND3, Mvl, CG2611, Drp1, Vps11, Gba1b, glob1, Rpt2, amd,
ple, CG2104, Pi3K59F, Eaat1, GstO1, srl, CG7156, Sec22, key, Hr38, Sod2, Dop1R1, eIF4G1, CG5608, Fdh, p38b, Arpc3A, DJ-1alpha, sgg, Dark, Lrrk, ND-24L, ND-B16.6, 5-HT1B, Jheh2,
Parp1, Ptx1, mt:ND1, Gyf, InR, rl, Spase25, p38a, Hmgcr, Rab32, p38c, Spn, CG8509, Jheh1, Arpc3B, Spn85F, Ccn, kermit, Calr, Hsp60B, CG5961, dare, mbt, bsk, GstO2,
CG8299, AnxB9, TFAM, Torsin, Trpm, Chchd2, CG3556, Nedd8, comt, lic, LPCAT, SdhAL, CG43366, Srrm234, Sirt1, Tango14, RtcB, TBPH, Ptpa, Rme-8, VGlut, SdhA, Pisd, CG7900, CG7772,
Jheh3, porin, Vps35, AstC-R1, ntc, mts, Nsf2, Unc-76, anne, Rab39, ND-ASHI, Buffy, tefu, en, CG8176, HDAC6, Vps13, nAChRalpha1, CG12116, ND-24, Hsp110, Ogg1, dj-1beta, CG33181, cno,
Appl, Gprk1, Hsc70-5, Tbh, Nos, Scamp, Sptr, Gba1a, Dcp-1, foxo, Tif-IA, Dop2R, GstT2, spo, GstT1, ptc, PolG1, Mcr, nAChRalpha3, CG17139, Hr96, park, se, Tsp74F, Pink1,
Sod3, Try29F, GstO3, CrebB, UQCR-C1, iPLA2-VIA, Grx1t, Sap-r, htt, AMPKalpha, gskt, CG4757, Hsf, Pdxk, AstC-R2, Fer2, Hsp60A, Hipk, nAChRbeta2, CG14882, Aptx, ringer, mtDNA-helicase, Grx1, aux,
Nak, mt:ND2, Axn, Hsc70-4, Jhedup, Atxn7, SK, IA-2, Atx2, nAChRbeta1, Ace, shps, Yif1, Est-P, Akt, PMCA, Sod1, Hsp60D, EndoA, Decay, Gprk2, Tbp, CG17140, spok, DAT,
Porin2, Uch, lt, mt:ATPase6, dlg1, Coq2, CtsB
